microRNA set: TORC1 complex (GO:0031931)
Species: Mus musculus
Database: miEAA, GO Annotations indirect mature

microRNAs (24):
mmu-miR-17-5p mmu-miR-329-3p mmu-miR-106b-5p mmu-miR-466i-3p mmu-miR-188-5p mmu-miR-410-3p mmu-miR-412-5p mmu-miR-99b-5p mmu-miR-20a-5p mmu-miR-1894-5p mmu-miR-344d-3p mmu-miR-9-5p mmu-miR-93-5p mmu-miR-350-3p mmu-miR-344e-3p mmu-miR-362-3p mmu-miR-370-3p mmu-miR-466f-3p mmu-miR-20b-5p mmu-miR-666-3p mmu-miR-106a-5p mmu-miR-96-5p mmu-miR-532-3p mmu-miR-15a-5p
